positive regulation of glycogen catabolic process (GO:0045819)
Rattus norvegicus, miEAA, GO Annotations indirect mature

microRNAs (1):
- rno-miR-141-3p
